# nuclear type mitochondrial complex I deficiency 7

Organism: Homo sapiens
Source: Alliance of Genome Resources disease annotations
Evidence codes: IAGP association of genotype and phenotype

A nuclear type mitochondrial complex I deficiency that has material basis in homozygous or compound heterozygous mutation in the NDUFV2 gene on chromosome 18p11.22.

Associated genes (1):
- NDUFV2 (NADH:ubiquinone oxidoreductase core subunit V2): implicated, IAGP

Identifier: DOID:0112092
Synonyms: MC1DN7; NDUFV2-RELATED CONDITION
Parent terms: is a autosomal recessive disease; is a nuclear type mitochondrial complex I deficiency
